circ-ITCH
Homo sapiens, miEAA, NPInter mature

microRNAs (4):
- hsa-miR-145-3p
- hsa-miR-214-5p
- hsa-miR-22-3p
- hsa-miR-224-5p
